# PMC3899875 F4

Organism: Homo sapiens
Source: Enrichr library PFOCR Pathways 2023
Set type: genes read from a pathway figure of a published paper
Resource: https://pfocr.wikipathways.org/

Genes (11):
- TSC2 (TSC complex subunit 2)
- RHEB (Ras homolog, mTORC1 binding)
- TNF (tumor necrosis factor)
- MTOR (mechanistic target of rapamycin kinase)
- PTEN (phosphatase and tensin homolog)
- BRAF (B-Raf proto-oncogene, serine/threonine kinase)
- RICTOR (RPTOR independent companion of MTOR complex 2)
- IRS1 (insulin receptor substrate 1)
- EIF4B (eukaryotic translation initiation factor 4B)
- PDK1 (pyruvate dehydrogenase kinase 1)
- TSC1 (TSC complex subunit 1)

Study: PMC3899875
